# Cancer immunotherapy by CTLA4 blockade

Organism: Homo sapiens
Source: Harmonizome dataset WikiPathways Pathways 2024
Set type: pathway
Association: protein-pathway associations from curated pathways
Measurement: association by literature curation

Genes (14):
CD28, CD80, CD86, CTLA4, HLA-DRB1, PIK3CA, PIK3CB, PIK3CD, PIK3R1, PIK3R2, PIK3R3, PPP2CA, PTPN11, PTPN6

Link: https://www.wikipathways.org/pathways/WP4582.html
